negative regulation of cardiac muscle cell myoblast differentiation
Bos taurus, Gene Ontology annotations

Any process that stops, prevents or reduces the frequency, rate or extent of cardiac muscle cell myoblast differentiation.

Identifier: GO:2000691
Synonyms: negative regulation of myocardial precursor cell differentiation
Parent terms: is a negative regulation of myoblast differentiation; is a negative regulation of cardioblast differentiation; is a regulation of cardiac muscle cell myoblast differentiation
Regulates: negatively regulates cardiac muscle cell myoblast differentiation
Aspect: biological process
Evidence codes: IEA electronic annotation

Genes annotated directly (1):
- PRICKLE1 (prickle planar cell polarity protein 1): involved in, IEA
